Organism: Homo sapiens
Source: TFLink, small- and large-scale evidence (part 3 of 5)

Targets, continued:
PIK3R1, DNAJC25, NOL12, CYB561A3, PSMA6, FRY, FUT6, ATG9A, TEDC1, IFT20, DDX52, MAPK8IP2, MAN2A2, HGFAC, LMCD1, DHRS4, IWS1, RAB1A, CAMK1, HARS1, GBP5, GNPAT, SLC9A7, USP13, CYP1A1,
PHLDB2, WASF1, RPGRIP1, MRO, ANXA9, PTGER4, HDAC2, KATNIP, POLRMT, DHFR, BLTP2, HLCS, MGAM2, RYBP, EVC2, SRM, ASAH1, IGLL1, ABCC9, BFSP2, PLEKHN1, ADAM8, EIPR1, FAM184B, DUSP13B,
BACE1, OTOF, MT1X, ZMYM1, ALDH16A1, HFM1, KMT5A, RHOQ, PSEN2, ABHD17C, SLCO1B1, PEAK3, NFAT5, ZNF565, ZSWIM3, MAGED2, ARHGEF4, ZNF410, YIPF2, CLEC18C, TMEM91, GBA1, BLMH, USP1, PKHD1,
PCBP1, DSCAML1, FANCD2, TMEM126A, DLL3, PLSCR3, ATP11C, RSRC2, CCDC90B, SARAF, DNAJC11, PFKL, LYPLA1, IGLV5-45, NOL6, PPP1R21, CYP27A1, AKIRIN2, ZNF239, SLC5A5, KHK, ZNF391, DAPK1, PCCB, SPIDR,
INHBB, MRPL27, TRDN, MORN3, BAG5, UBE2O, CYP2R1, CACNA1D, KIFC1, SOST, FAM204A, XYLT2, POU5F1, LAMA4, ATXN7L1, YIPF7, USP38, OSBPL7, EEF1B2, PSAP, GTPBP8, GTF2E1, DOCK1, UPF2, MICALL2,
MVD, CNTROB, CDKL1, CIBAR2, SEC23B, ZP1, TIA1, SLC35G4, FAM86C1P, DGKK, GUCA2A, STAG3, APOL4, CAPN7, ZNF862, CASP2, FZD6, RPL13, VPS4B, IFNLR1, SMPDL3A, FRMD4A, SIPA1L1, RHOA, PPP3R1,
MYEOV, OR6Q1, CARM1, MAP1LC3A, FBXW11, TIMM13, C8orf82, OXLD1, EHMT2, DPYSL5, ZNF74, TOMM6, RBL1, ZNF134, CHSY3, TBL1Y, CWF19L2, ACAD9, L3MBTL4, NHERF2, SAMHD1, HDDC3, KRT72, OSBPL11, EPB41L2,
PCF11, SRPK2, ZNF548, LIX1L, ABHD10, ZRANB1, TENT2, RP9, GATA2, SERINC3, LPCAT3, ATG3, ACY1, ANO5, SNX19, FABP2, CAPNS1, PDZD7, LRRFIP1, GOLGA8M, DPAGT1, ADGRD1, TRIM32, ZFYVE21, NGEF,
TMEM108, CXorf66, PDLIM7, PSMD13, ACOT8, AUH, GIGYF1, CCAR2, ZNF274, CLEC16A, SLC1A4, ACVR1B, MARS2, DDX55, STIM2, OXER1, BSDC1, KRTAP3-2, SUSD5, KLHL11, KLHL28, GABBR2, IGF2BP3, MRTO4, MYRFL,
ALG6, C1GALT1, GNB2, MYO1C, ZNRF3, GRM2, PLIN1, OPRL1, CIB2, SLC35B2, CBX2, EBPL, FNTA, SP100, BRPF3, HES4, STAT1, MCF2L, PRKACA, FANK1, ATP6AP1, VCPIP1, OSTF1, REG3G, XRN2,
TRIM38, ZNF321P, GLMP, CIMIP5, TSPAN7, MRM3, CLINT1, ING2, MDM4, RNF167, FUT4, OTUD6B, MEAK7, PFKFB1, SSC5D, PDE4DIP, MRPL18, PLEKHF1, ADAP1, SNX18, SMG9, NLRC5, HS1BP3, SYCP2, DCAF7,
YPEL2, POLI, SH3TC1, IFT56, CEACAM20, PCBP4, TSPAN11, VPS53, AMACR, ECH1, DKK1, CYP7B1, UCP2, TMEM53, KIF1A, LRRC9, PEX11G, ADAMTS10, GRIN2D, ANLN, ZC3H6, AQR, SEC31A, ECSCR, DHX15,
ME1, TAFA4, ZNF672, CLLU1-AS1, PTPDC1, SNTB2, BOK, OCIAD2, CGNL1, UCP1, CAPN3, SLC5A2, SANBR, MAML1, ZNF485, HSD17B4, GLYATL1, FRMD5, CPTP, DNTTIP2, GDF3, CHN2, LRRC2, C1QC, ADH6,
CTSL, PPCS, SMTNL2, SPATA6L, ZMYND15, ZBTB22, PUM2, ARID1A, DGAT2, NADK, RAB24, CASR, PPP1R3C, REXO2, EDRF1, THSD8, ARFRP1, NDST1, OR9Q1, NEBL, ZNF629, PPP2R1B, TOMM70, PBX3, PRDM1,
MMP25, SHROOM4, ATP5PO, USP29, SNX25, ATG4A, UGT3A2, FTSJ1, PNPLA4, FUBP1, TRA2A, CNNM1, RHBDF1, H2BC13, SLC28A2, AKT2, EIF2S2, DAPP1, DLG1, KANK4, MAP3K3, ASCC2, ZNF670, PSMG3, RHOG,
PPP2R3B, SPG21, EGFL7, CPPED1, SMCO4, TXN2, PEX39, PRRC1, C14orf119, ETHE1, STPG2, ATN1, HACD2, ZNF562, ERICH5, PNN, RAP1GAP, RNF7, CDC42EP4, CEP83, EMC7, RPS19, NEXN, PITX2, RANBP9,
CELF1, NOL7, NBL1, DPYD, CASQ2, UCHL5, PTK7, RNF151, IGHG4, NPY, IL21R, KRT15, ELAC1, MECR, FAM20A, POLR3B, LRRC23, SAYSD1, GCLC, GGT7, CADPS, GSKIP, DEFB1, THOC3, PLCD1,
CHODL, ZNF799, COX4I1, XTBD1, HMGCR, OBSL1, PLA2G2A, IGDCC3, SLCO2B1, GPR21, WDR45B, PIGG, LRRFIP2, MTLN, MED31, G6PD, GPATCH2L, RNF217, BIVM-ERCC5, TMEM45A, TPRG1, RAB11B, SMC6, TTI2, RAD52,
SPOCK1, CENPM, CYRIA, NOPCHAP1, NSG1, PAQR4, ATP11A, MDGA2, TMEM69, DLEU1, PLA2G2D, MTMR2, DENND2D, CNTD1, SEPHS1, RMND5B, MDS2, ATOX1, LNPK, ZFAND4, NVL, BTG2, RPS10-NUDT3, RPS6KA6, PPM1B,
GRWD1, PLPP3, PGAP3, CLEC6A, HELZ2, ARL2-SNX15, GORAB, GBF1, SFXN3, NFS1, DGAT1, ZXDB, SH3RF1, ZNF256, ANKRD31, AP5Z1, TIMM17A, FAM43A, CFAP53, BDH2, FBXW2, VAPB, DPF3, METTL22, CNOT8,
IDH2, RIPK4, KIF1C, PNMA1, ASB4, CCDC22, SEPHS2, MGAT4B, KCNE1, RPLP1, NAT1, ERI1, GDF1, H2AC11, ZNF35, PUS7L, RHBDD3, LRRD1, SOCS2, MAPK8IP1, ICAM4, SCN9A, KLHL2, CRTC2, HIP1R,
SESTD1, IGF2, C2CD2L, ALDH3A2, DNAI7, FBXL20, ARL2, ZNF763, DTX2, ZFP90, RBBP5, TRAPPC9, NPR1, PAPOLA, UVRAG, SAAL1, ARMC10, SH3BGRL2, ATP6V0B, KLHL9, DDI2, EEA1, RRAGA, SLC44A3, RBIS,
CHDH, SLC44A4, MYPOP, CFAP45, ZNF331, CASTOR1, SVIL, ABHD17B, ABCA3, NEURL1, BMS1, RAB20, MITF, TGFBR1, PARP10, NDUFAF7, DRC4, TUBGCP2, TRIM11, TMEM235, GHR, DLG3, PAQR8, DPRX, RPN1,
ESRP1, ATAD3B, C1GALT1C1, SLC7A13, ZNF609, RGL4, TMLHE, TMEM267, PCOLCE, SOBP, FIBCD1, CPXM1, RAB36, NDUFA2, PRKCI, CT47A1, GPRC5A, SLF2, HDAC9, DSG1, RABGGTA, URB2, SIMC1, RBM12B, KATNAL2,
HGS, SNRNP35, CD68, EVA1C, LIN28A, NONO, RELT, CRYBG3, ARID4B, ZNF37A, REG4, HNRNPD, BCAM, IBTK, MON1B, ATL2, BTF3, NOTCH2NLA, PPFIA3, MVK, SMAP2, MAP3K5, FAM186A, SALL2, CUX2,
NPRL2, KIF21B, OTUB2, FGFR4, SSBP2, H2BC15, FAM180B, DTX1, PIGH, ADGRG2, SPAG5, GOLIM4, MYO1D, ACIN1, SETD3, MARCHF8, EEF1AKMT4-ECE2, PLB1, DEMA1, BCL7C, TMTC3, CDV3, APH1A, CELF4, ZNF521,
MXD1, EGR1, DNM1L, RCCD1, HERC1, CDAN1, SPNS2, KCTD13, CCDC43, SELENOH, DHDH, ADCY3, RBFOX1, PIGV, SLC43A3, BCORL1, SNAP29, MAP2K1, IMMP2L, FECH, ANO1, ZNF707, HTRA1, C9orf50, PLA2G4C,
EME1, HEY2, BID, RGS10, CHRAC1, RHOU, RPF1, ENO1, CYP39A1, CTPS2, MAPKBP1, ULK4, HEXD, TRAFD1, HAO2, BRSK2, PABPC1, PEX10, LIM2, CLN5, STAT5A, KPNA1, ACAP1, ADCY5, TK1,
RPS27L, CSTF2T, TMEM177, HHLA2, UGT1A6, RCOR1, NBAS, EPSTI1, DACT3, NFASC, ZNF223, GOLGA3, ERN2, AIDA, ROCK1, CDC6, TBC1D2, ALPG, PKM, H2AC6, P4HB, TRAV13-2, PRRT2, LDLR, NPR3,
CRADD, GRIP1, RHOH, ZDHHC14, DBNL, ATF7IP, LAPTM4A, FBRS, WDFY2, FAM149B1, POU2AF3, SECISBP2L, SHISA9, SAMD8, ERMARD, RPL3L, LARP4, CD160, COL9A1, FES, CYRIB, OTUD7B, RPL14, CS, ZNF112,
ABRAXAS2, POLR1A, MMADHC, FMO1, BCL9L, INSM2, MAPK14, TMEM181, ZNF316, OMA1, ZNF517, PPP1R3F, C2CD5, DBNDD1, ARHGAP35, FPGT, MICALL1, THYN1, TTC31, IER2, CHST15, LYNX1, IGLV1-47, MLH1, RIPPLY3,
UPK3BL1, SLC2A4, TXNDC16, ZCCHC7, TREH, EMG1, PRKCA, DMPK, HOXB1, PRR14L, RAPGEFL1, TTLL4, CCDC97, KIF13B, ZBTB47, PARD6B, RNF121, C1orf185, WASL, SLC5A6, VLDLR, COX10, IGF2R, ARNT, IL36G,
MLLT1, PRMT2IP, ERF, PRELID1, GARIN5A, DDT, UBR4, PLA2G6, TGS1, OGG1, IL13, VGLL4, PARD6A, CLU, TEP1, ERICH4, AOC3, BBS10, WIPF2, LOC400499, CD27, PHGR1, SLITRK5, BHLHA15, HID1,
PDE4B, ZC3H7B, PAPPA2, ABCB6, TIMM23B, EML4, FGFRL1, ZNF646, RTEL1-TNFRSF6B, PRG4, DUSP14, CYP27C1, FAM221A, IDUA, PRKAG1, ASCL1, COL25A1, KIAA1671, CUTC, SPP2, WDHD1, NAA38, NAPRT, PAAF1, THOC2,
NPAS1, PIAS2, ITPRIPL1, GTF3C4, ITIH5, NCLN, GREM2, SLC35B1, ZNF254, SLC51B, SSR3, SOS2, B3GAT2, GPR119, BARD1, TRPM6, TRIM40, FAM120AOS, RPGRIP1L, TJP2, ZNHIT3, C2orf42, PLK3, DNASE1, TMEM9B,
NAGA, TGM5, SLC36A2, INMT, CLDN25, PASK, CHAC1, ATE1, LRP5L, MAK16, CSNK2A1, MRPL32, YTHDF1, CDK15, PSTPIP2, RGL1, SLTM, BTNL2, SLC30A6, RGPD4, ANAPC5, DMTF1, CCL20, ADIRF, GAN,
RAC3, FOXP4, GVQW3, MTRES1, CCDC51, KIF3A, TONSL, KLHL14, B3GALNT2, OPA1, SLC37A2, TMEM258, TTC4, RAB12, NUAK1, MBTPS1, LEMD1, PAFAH1B1, LIPK, TOPORS, AP3B2, ANXA3, MFSD11, TDRD3, FAM194C,
GAPDH, UGT2A3, DCPH1, SLC9A2, MRPS33, DNHD1, POLB, ETFA, MED8, PYY, FBN2, RPP14, TCIRG1, CCDC39, TTBK2, GUK1, SPX, ARL11, SPATA18, SOWAHA, PTPN21, NFIB, SLC24A5, METTL14, XPOT,
ST6GALNAC3, SRC, NPRL3, SHARPIN, LRCH3, ATXN7, PLEKHS1, PITPNB, ZFAT, SH2B2, FHL2, DTL, CIMAP2, CDK3, PIK3CA, RALGPS1, TRPM5, ALPI, TUBA1B, DERL3, ANKRD49, SMYD3, SLC26A3, ATP2B2, NLRP3,
SLC25A14, BANF1, LSM8, ANO10, RBM45, MOCOS, TMEM242, TMED10, GNAI1, EGLN3, AIFM2, ANKRD30B, TMED2, MTUS1, BCAN, INAFM1, IL4, PTPRJ, FIBIN, RSU1, ZFAND5, NPM2, EME2, ADAMTS12, ADAM11,
ACHE, F3, SLC25A21, PTPN23, SETD5, PPP4R2, PTPRD, HLA-DOB, C2orf80, SLC26A4, RD3, FBXO5, FCHSD1, NPSR1, ITPR1, INO80C, CBS, PRXL2A, CHST6, TRERF1, AMFR, DGKG, SLC25A16, PARP14, PLEKHA2,
DAZAP2, IYD, LIMS1, ANGPT4, PBX2, TSHZ1, CLMN, TUBA4B, TSHR, DYRK3, WDR33, KIFAP3, COMMD7, CASP8, MSANTD2, ABCA12, TMEM165, MAST3, CD164, FABP1, RLN3, CCDC28B, PJA2, LETM2, RAD54B,
OSER1, SRP9, PRIMPOL, IER5, ECHDC1, APOL3, FKBP2, XPNPEP2, KISS1R, CLCN2, ADAM19, RPL38, POGK, CIMIP6, NAAA, ARHGAP32, IP6K1, TIMM23, CETN1, APPL2, SYNC, CAPN5, VOPP1, CNOT7, PYDC2,
TMEM52, MAP3K9, CACNA1S, NCMAP, TENT4A, PARVA, SDSL, DHCR7, KDM2A, GTF2A1, RPL8, GAREM1, CYP1B1, SAG, VPS11, TEX51, CSRNP2, GGT5, PTPN14, RNPC3, SERPINB9, CHST11, ABCC5, RPL37, SLC26A6,
HMGA1, B4GALNT3, CARD10, HDAC5, CAMK2N1, HNRNPF, DNM2, MAPK9, CXorf38, NUDCD3, TRAV17, PTAR1, BCCIP, SYT11, NQO1, RECQL5, TRMT5, ZDHHC18, GFRA1, CD276, SSTR2, AQP7, CWC15, ARHGAP15, CIMIP2C,
MITD1, GDI1, ABCA6, RTRAF, COXFA4L2, ZNF658, DSC2, DLG5, LYPD1, PSME3, SLC25A47, SCUBE1, SNX10, PANX2, PPIF, CYP2D7, BMERB1, CRTC1, RNF11, NPR2, MRPS7, PLEKHA8, CCDC136, PRAP1, NNMT,
DIABLO, PNLIPRP2, RHOF, AHNAK2, ATP2B1, RETNLB, A1CF, RIOK1, PIK3R2, TFEC, MAPK8IP3, CDHR3, EFHD1, FBXO44, RNF8, AATF, QARS1, ZNF541, PLAU, MT-ND1, TM9SF3, METTL25, RALGAPA1, BLACE, ZC3HAV1,
CDH2, BLOC1S3, TUBG2, UBD, C16orf95, ATXN2, RECQL, DENND6B, IGLV3-25, PSTPIP1, PROX2, C3orf86P, SRSF1, HAUS8, GUCA1A, NPEPPS, ZNF75D, RGMB, FGF11, CHAMP1, RFC2, EED, PRPF31, KRI1, GPSM2,
AQP2, FAM181B, HOOK1, DYNC1H1, TSPYL2, TDRP, RBM7, AGR3, FAM217B, ROR1, LRSAM1, IL18, SYNE4, FOXD1, DDIAS, SNX27, C10orf143, HSD17B13, GALNT17, DNAH14, MRGPRF, ZNF587B, OR4D9, AP1S3, ELAVL3,
ANXA2R, PRR18, ARK2C, RPN2, CHMP1A, MEGF9, FOXP2, XPC, CMTM6, FLII, CCDC42, SAXO6, NUTF2, FOXL1, TTLL12, NEMP1, RAP1GAP2, PTER, USP45, RPL18A, WSCD1, COQ3, PIP4P1, SCYGR5, SMARCD2,
SREBF2, TM2D1, ZNF277, ERAL1, TAS2R13, PIGS, CRYGA, RPLP0, PLPP4, WDR83OS, ZPR1, GGT6, CRYBG2, CPN1, MISP, CPEB4, HCRT, EYA1, NAPA, CACNB2, SNAI2, TP73, NISCH, CDC73, KCTD2,
DDX51, TATDN1, NTNG2, TOM1L2, KCTD11, UBTD1, STAT4, LRRC3C, LRRC4C, PITPNM2, GRAMD1C, ARSA, COXFA4L3, CLK1, PIWIL4, APPL1, OGFR, PRKAB2, UPK1A, SACK1B, KRABD4, EFNA2, PLA1A, NPBWR2, ZNF440,
CDT1, SRGAP3, LAMTOR4, ZSCAN29, LARP7, SEZ6L, KLHL25, DLGAP1, STAT6, DUSP7, TRMT61A, THBS4, IPO13, C2, EPHA2, LIN54, PRXL2B, OCLN, UFM1, LIAT1, ESCO1, BSG, WNT2B, TRIM36, TUFM,
ARL14EPL, SLCO2A1, RUNX2, CDK5RAP2, ZBTB21, EXOC3, ADAT3, IVD, BIN1, TRIP10, POFUT4, N4BP1, DNAJA2, RRP7A, ZBTB10, GLOD4, TSLP, HGF, ST7L, SYNJ2BP, ABHD13, CRB1, PRSS50, NR1H4, ZNF530,
CLTCL1, ZNF253, DGKH, POLR2A, SLC25A1, CD3D, SCYL2, SMIM10L2B, RIN1, KCTD7, AANAT, ITIH4, COBLL1, SIAH1, DOCK7, TNRC6A, TXNDC8, PLA2G12B, HARS2, NR4A1, LPAR5, UNKL, ACD, CIMIP1, PRDX3,
THRSP, MED29, UBL7, SMPD4, RAMAC, TSPEAR, SPINK1, EIF2B3, PCIF1, LONP1, NENF, SPTLC3, CHTF18, IFT52, IDH1, GALNT7, TOP2A, NUBP1, CCR6, TTC33, MRPS28, FIG4, NPC1L1, PIGP, COG5,
PPP1R15A, BAG3, GGCX, PREP, CFAP91, RITA1, GPR68, UBTD2, ZNF592, GPR45, NDRG4, CLCN7, TMEM143, ALX4, DYDC1, B4GALT7, CRP, CNTN3, GATAD2B, MRPL28, SNU13, XYLT1, PDE8B, SLC46A2, DNAI4,
DAB2IP, RDH16, TNNI1, ADSS2, ADCY7, HARBI1, HSPA1A, DNAJC5, TRAJ54, EBNA1BP2, CTSH, TMEM209, PCBD2, SLC25A51, JAG2, SATB1, NPC2, IGSF3, UBAC2, TRIM46, RGL3, SRRD, EFNA5, ODC1, TLCD4,
CRIPAK, TMEM45B, OGFOD2, AHCY, OSTC, PLOD1, TMEM100, CREB3L3, TGFA, FGFR1, CLK3, KRT85, ZNF79, TARS1, SLC25A19, PAQR7, DUT, SPARCL1, SLIT2, BORCS6, ASB14, IMMT, AGMAT, CABIN1, TPR,
ANPEP, NDUFC2, ANKAR, CRYZ, KIF13A, C2CD2, SDHB, IZUMO4, NDUFA9, EPAS1, GNG12, FHOD3, ADAM29, DROSHA, LGALS1, REX1BD, CELSR3, HOXD3, SLC12A8, SIN3A, RNF145, MYO7A, SLC60A1, AMZ1, LZTS3,
CCL19, USP37, PTBP3, BIRC3, KLHL8, ATP5MG, PICK1, TAF9B, SOCS5, TMEM164, FANCG, STIP1, KRT34, ADORA2B, TPRA1, BZW1, MRGPRX4, TMIE, ATG9B, FAT1, RNF10, MFAP5, PLEKHA5, LRP12, PIM1,
INO80E, CYB5R5, TEX12, ARL8A, CRIP1, FCAMR, SACK1E, AP4S1, FAM171A1, NPPC, PILRA, USP16, ARHGEF2, TNFRSF6B, CNRIP1, GFER, CPNE7, C1QBP, CELF3, ZDHHC21, SH2B3, CXXC1, POLE4, ALKBH2, SYTL3,
SMG1, CALY, CYBA, ZCCHC2, SYTL1, HNRNPUL1, PPAN, PYROXD2, CCDC192, HDAC3, SAXO4, PLA2G12A, MANBAL, ZNF865, POLN, RAD50, EIF5A, APOA2, AHDC1, MMS19, COL2A1, NAV2, LMBR1, ATP5F1B, HEXIM1,
GRK4, MAST4, UROC1, ARL13B, CACNA2D2, CARD11, ANXA7, ZCCHC14, UQCRH, IQGAP2, OXSR1, LLGL1, NPLOC4, RBL2, PPP1R36, EIF3J, RAE1, KANSL1, SSUH2, PPOX, SGTA, JAK1, FANCF, CDO1, NQO2,
FASTK, COL5A3, CDCA5, INTS14, LMNA, DNAAF3, COPE, SEPTIN7, L2HGDH, MRPL44, SLC36A1, PRAG1, SCGB1D2, GSPT1, AGAP2, SENP3, IFIT5, CCDC66, PNPO, IRGM, SLC22A3, CACNG2, NXPH2, GAR1, GK,
ARL6IP6, HINT1, MAPRE1, SLC6A2, CHD4, RIC8B, BST2, HOXA6, FUCA1, SENP3-EIF4A1, NR5A2, TTYH3, SLC7A7, CCDC186, BAZ2A, TECPR1, SACK1H, EEPD1, PHAF1, ANKRD52, OTOA, PTP4A1, PTPRG, SERTAD1, HBP1,
SLC60A2, HEPN1, MPPED1, BCO2, H1-4, ATXN7L3, CTDP1, HNRNPH1, MGAT5, LGMN, TEAD1, SLC39A14, MROH6, EIF1, MRPS18C, SLC22A2, SOCS3, ATP2A3, ARL14, HSD11B2, MICAL3, CTAGE1, PHF14, BLOC1S5-TXNDC5, TNC,
VAMP8, SIGLEC8, ABCB7, KCNIP2, FSCN3, PHF12, ALDH5A1, ANKRD63, CEBPZOS, C1orf167, RUSF1, CHKB, SRR, NUDT5, GYS1, CSK, HEATR3, SUMF2, CNKSR3, LARP1B, KATNAL1, PLAGL1, CTCFL, AIFM1, LMO3,
SLC4A1, ICAM3, ABCG8, PDLIM3, CATSPERE, GOLGA7, CEP350, CUL1, FCER1G, DNAJC9, HPS5, CANT1, PTRH1, TM7SF2, PIH1D1, ELP4, CHCHD6, EPHA10, SLC16A10, SEBOX, ATP6V0A1, ANKRD30BL, SEMA4B, PHOSPHO2, PGAM1,
CYP46A1, DLD, LAMC3, COX11, YEATS4, ACO2, TRIP6, CATSPER4, CSNK1D, GLT8D2, ANKRD50, KIAA1755, STMN1, ADARB2, COL28A1, HERC5, METTL13, CAPZA2, ZMIZ1, CASC3, DENND1C, BTC, RAB32, ASXL1, INPP5J,
NDFIP1, SMC1A, LSM1, ADAMTS9, SLC27A2, CCDC116, ARHGAP27, HIBCH, SPRTN, MYMK, NPY1R, GNA12, PNP, TTC21B, EPDR1, SREBF1, TMPRSS9, TJP1, ECE1, SUGP2, FBXO3, DHX29, LTBP4, RASD1, MT-ND2,
TTC8, SERPINA9, SDR42E1, PDHX, FLVCR1, UBE4B, RIC8A, STAU1, ADRB3, DVL2, RPS6KA5, PKN1, ROBO2, RTL6, AP2B1, SLC22A7, ADAMTSL2, UGT1A4, BTBD8, PDE11A, GCAT, NUDT16L1, TRIB3, LONRF3, GTF2E2,
ZNF24, ESRRB, MLYCD, TMEM70, TACO1, NUP133, CDH9, BCAS3, PNOC, ROGDI, TSNAX, DENND6A, EXTL3, DDB1, ANAPC11, SELENOV, DNAJC10, PCNX3, BAG1, HOXB2, GEMIN7, OPRPN, QSER1, HIPK1, CYTIP,
MRPL1, JAML, GSDMB, PLGRKT, DNAJC5B, ZDHHC24, RCSD1, RNF122, CCDC24, MYOM3, PPP1R2, EAF2, DCAF12, GPX1, DNAJC1, ACAA1, SHQ1, SEPTIN10, PSMG1, ZNF416, ZNF793, CILP2, CNEP1R1, CTBP1, NUP62CL,
ATPSCKMT, CTNNAL1, PPCDC, KCNJ11, ZNF469, CASS4, NEK7, ZBTB35, CTSZ, SYT9, STARD6, APOLD1, ZNF248, ZNF528, COA8, SCEL, WDR5, KYAT3, WFIKKN1, SYNDIG1, ARPC3, NOP14, ZNF618, TASP1, RGR,
JAZF1, VIPAS39, ADCK5, PHACTR1, ZNF668, TSTD1, SLC38A7, PEAR1, TRAPPC3L, CREBL2, PRKCQ, ZSCAN12, MARCHF4, CHSY1, SLF1, NUP188, CDK7, SOAT1, CRYM, MACROH2A1, SFSWAP, CTNNB1, NFE2L2, C9orf153, ANP32E,
FAM174C, KATNBL1, PALS1, ARHGAP45, KRT8, DNAJB12, VAX1, RSRP1, AMPD3, ACSL6, RNF2, TRPM1, PSD2, ZNF648, COQ9, GPS1, MAP6D1, CPHXL, GPBAR1, XK, CMSS1, PIP5K1A, FAM234A, VHL, HOMER1,
PLSCR1, SAFB2, PLA2G5, SMOC1, TGM4, ATP5F1E, VPS36, CAPN15, FUT3, PPP3CA, EIF2A, RPL18, ARMC2, CA8, SPINT3, SPTLC2, IRGQ, ANAPC2, TMEM184A, AIMP1, INPPL1, CUBN, EIF4G2, FITM1, RAB2A,
GUCY2C, LIMCH1, NCAPH2, PFN2, INSC, MMP10, TDH, XPA, MT-CYB, NOX5, FOXN2, PNLDC1, EBF1, FOS, ANKLE2, OR4N5, WDR59, TNIP1, KCNIP4, NELFA, GGH, ERRFI1, TGFB2, SFRP5, DDX59,
PTPRM, PIK3C3, TMPRSS4, TEX261, FSTL3, TMEM161A, HR, FHL1, MAPKAPK5, MARS1, CORO7-PAM16, TNNC1, ZC2HC1A, SLA, SSR1, C2orf68, ZNF718, GALNT6, THOC5, CD180, SPTY2D1, ZNF219, DIMT1, BLOC1S2, CHD7,
HMHB1, NT5C, ZNF510, MDP1, POM121L2, NOMO3, APPBP2, CDX2, PSG9, NLGN4Y, KCTD20, PNO1, LCTL, GSAP, SV2C, SOAT2, HLA-DMA, ZNF518B, SHOC1, UST, COL1A1, RARG, FSTL4, EPHB2, PRKN,
MATN3, SORD, ANKRD20A4P, AHCYL1, DYNLT4, SF3B6, TMX4, ELMO2, SLC35H1, SZT2, ATP6AP1L, TTC5, TAS2R14, RBMX, ASAP2, ZC3H11A, GNL2, ENTPD5, MARCKSL1, TMEM201, RNASEH2A, BMP6, DUSP6, SLC7A14, MYO1B,
GJB1, MRPL37, STK16, TOPBP1, RELL2, CIPC, CNOT4, CDC42EP1, C1QL1, CDC25A, CLPP, CFAP184, NCBP3, COL12A1, GTF2H4, UBIAD1, BRI3, PTCD2, IGLV4-69, MAP2K3, MAP3K7CL, MCTP2, SPINK5, HPN, FARS2,
MTHFSD, PKD1, XCR1, HSD17B2, PIK3CB, MAGOH, CHRNA2, RSPO4, ZCCHC12, SNW1, MYO1G, PPP1R15B, NCAN, NUS1, IL40, MNAT1, PHLDA1, SLA2, LRAT, NR4A2, SMAD2, MYBBP1A, CREB3L4, DOK7, PRR5,
NGF, UGT2B7, FIRRM, NUP210L, NHERF1, C11orf52, SUN3, ABL2, MEX3B, EIF2B2, CCN5, NOMO1, ZBTB45, SNRPG, CYP26A1, RHCE, SCNM1, CYP17A1, CYP7A1, GSTK1, SNN, FLACC1, POLR3GL, YBEY, HKDC1,
LNX2, NCAM1, DUS1L, H2AC25, NCR3LG1, TMEM223, CRYGB, MED9, SLC31A1, ZNF622, CFAP221, ZNF581, HMOX1, SUN2, TMEM62, SYMPK, DNAAF8, RAB34, FAM20B, MORC2, NACA, CCT4, PACSIN2, AEBP1, ZNF213,
GULP1, SLC25A34, RALBP1, ANKFN1, BOD1, NEK10, FKBP15, TRPC3, SLC35E2B, SFXN1, ALKBH3, SEC14L3, PDIA6, PSORS1C1, MMP24, CRYGD, FRAT2, PELI1, SYT7, TIPE1, SUDS3, PCGF1, NDUFA1, TMC4, TXNRD2,
RPRML, ATP5MC2, KMT2B, TTC23L, KCNN1, FER, MTHFS, CDH5, CDADC1, GAREM2, PPP6R1, PHLDB1, BRD10, PPP1R42, ACOT13, MYO5B, FKBP3, CACNA1F, CDH6, PSMC5, SELENOW, MMS22L, PHLPP1, PTPRN2, SNX12,
RPP25L, PCNX1, CCDC85A, BECN2, APOC1, TNKS, PDE3B, ZFP82, KLC4, LASP1, CEP164, IFNAR2, CASP3, SRBD1, LAMTOR2, UMAD1, HYDIN, SPACA6, PSMD1, TIPARP, LCAT, NDUFA6, ITCH, NCALD, UBE2G2,
ARHGEF33, SLC51A, NCKIPSD, SRSF11, CDKL4, SYT2, GFUS, ABLIM1, PPARGC1B, LIMD2, TP53RK, ABCD2, NAXE, ZC3H10, ITIH2, RAB3D, SARM1, TMEM40, FARP1, TRMT112, H2BC5, YBX3, VASP, FGF19, PRPF40A,
SELL, GLB1, MRM1, SLC6A4, AVP, CBL, DZIP1L, GPAT2, COX7B, TTC22, DRAM1, CD74, CAPN11, EREG, GAA, SLC35F5, GMIP, COL1A2, PIDD1, MAPK12, PRKRIP1, ADGB, SNCA, LTV1, HSF1,
NEIL3, FANCE, TIMD4, FLG2, SELP, KNSTRN, SLC25A33, SART3, MEPE, SRXN1, PAFAH2, TBX4, PUS1, AKR1D1, COLQ, UCN3, TSFM, PHKA2, ZNF362, MYBPC3, ALG2, INHBC, HELLS, DCBLD2, B3GNT3,
CA10, MAP2K4, CLCN4, PLPBP, EXOSC8, NUP160, TRIP13, SLC27A4, EIF4A1, BTG1, ABITRAM, IFT80, CSF3, TIMP4, TIAL1, CYP26C1, ALDH1A2, ITGAL, MCM10, AAGAB, TCAP, GRB2, GRK2, ZSCAN31, NOL4L,
ZFYVE9, CCDC85C, ELL2, LAMB1, SGF29, LAMC2, C11orf21, LDHC, PTPRH, TTC36, KCNJ2, SASH3, SNAPC4, KHDRBS3, STX11, PCDHA4, POLA1, PLA2G7, SPEF2, PPTC7, TNS1, C20orf203, KRT71, ITPK1, TAF4,
PRC1, KIZ, PPP1R26, ABHD12B, ATP5PF, PPM1F, AHNAK, RRM2B, SIGLEC11, MKRN1, LPA, SPATA13, ZNF670-ZNF695, IMPA2, ARFGAP1, HECTD4, OPA3, CDR2, EPCAM, IMPA1, ETNPPL, CBLC, OTC, ERO1A, ZMAT4,
TTC3, MARCHF5, GTF3C1, RPL17, KPNA4, ZNF276, TRPS1, NDFIP2, RASL11B, IER3IP1, PLLP, PRKCB, ZNF169, MAN2C1, KREMEN2, TOMM22, TPM2, RSPH4A, FABP5, DNAAF6, SEL1L2, GSTZ1, TEAD3, GPAT4, KRT18,
LRATD1, JRK, IL5, SEMA4F, FAM3A, COX17, MZT1, KNL1, DRAM2, HHIP, CMA1, ERGIC3, MUC13, VPS33B, TXNL1, BRD7, FOXO3, MYOZ3, CXCL12, ZMYM2, VPS26A, ZNF625, AASDHPPT, GLIS3, ISM2,
MYL6B, SIRPG, GAK, BARHL1, CLPSL1, FOXK1, PGBD3, PLAT, RBM38, IQCH, HS6ST3, SCML4, STKLD1, JAKMIP1, DPP10, TMEM213, SEMA4G, C3orf49, YPEL1, CTNNBIP1, ARMC6, CCT3, CCNDBP1, TET3, PLAC9,
TEX30, PRCP, MSANTD4, HPDL, ANO7, TRDV1, PRR5-ARHGAP8, FYRD1, EHD2, SEPTIN9, KRT20, F5, PCYOX1L, ZNF607, IFI16, DENND5A, NLRP12, GLCE, CSRP1, TSPAN1, RCC1, DFFA, AP1G2, MAOA, SPATA20,
HECTD3, OPTN, FAM187A, DOP1B, RAN, SLC30A1, MET, BTN3A2, FBXO2, TDRD10, GLS, RPRD1A, DHODH, PVR, ABHD1, FOCAD, C3orf62, BCO1, RNF141, CD7, USF2, LYRM7, ESPNL, C2orf15, RETREG2,
MYLK, GNS, LRATD2, JPH3, UBASH3B, INMT-MINDY4, NFKBIZ, HSD11B1L, CRACR2B, GOSR1, PGLS, CLN3, LOX, ABHD16A, ARMH4, SMIM10L2A, RER1, NOL9, MAP3K20, SAR1A, UNC45A, STX12, STK38L, MCL1, TAF2,
ARLN, GNAS, CSN1S1, SLC35D2, COPB2, ADNP, CXCR5, AP3S2, RAB18, LGR6, HCN4, AMD1, F7, CFAP251, LAMC1, HTD2, GNGT2, RASSF2, GC, ACSL4, ARPC2, BCAP31, NIBAN2, ESYT1, TXK,
OLFML1, LAMA5, HOMER2, RBBP7, CYP21A2, GDNF, SPATA6, TIMM8A, FGF20, MRPL50, PSMD4, ZNF524, TLN2, TEX22, CACNG6, ABHD15, ITGAE, TNFRSF11B, TMEM182, INSYN1, GPR35, AGBL2, TBC1D22A, RASSF4, ZNF107,
TRMT1L, CHI3L1, CFAP126, ALDH3A1, VIL1, HIVEP3, PLEKHM1, UBL3, CEP15, ACTN4, GID8, WRAP53, PCBP2, ULK1, ITK, NRAS, ECT2, ANKEF1, MLF2, SATL1, HIGD2A, RMDN3, ZNF414, TAF5L, USP27X,
C6orf163, CCL28, INS-IGF2, PAIP1, RGS19, UBE2D1, RCC1L, NMD3, GTF3C5, LMBRD2, AFF4, BCL2L11, KIAA1958, CWC25, CYB5R3, FAM120B, HDHD5, AZGP1, ZC3H18, CFHR3, GRK3, H2AX, NSDHL, NPL, SUGCT,
FLCN, TUBB2B, ERI2, LENG8, MCTP1, MKKS, ANKRD7, TUBGCP5, ANKRD36, ZNF70, SERPINA6, PSMA4, PRDM4, TFPT, IFNGR1, FAM3B, RRBP1, ACTN1, IL17RD, BFSP1, IPO11, GSDMC, MACC1, RINL, LCOR,
OVOL1, C19orf85, BORCS8, TMOD2, BLTP3A, APLN, SERP2, ABCC4, PSMD14, PTTG1IP, SRSF3, FNBP1, HNRNPK, SF1, PPP1R37, THOC6, CCNK, JADE1, IL17RA, LRRN2, ZBTB11, CD99L2, DGKZ, ANKRD16, FAM50A,
NFE2L1, SACK1F, C5AR1, PRXL2C, HMX2, SLC35C1, PIEZO2, PCP4L1, BTAF1, ANGPTL4, SLC25A36, RTL8A, LARP1, MAFF, MRS2, FUCA2, ARHGAP11A, CFAP299, SMG7, UMODL1, CALR, CENATAC, EHHADH, ABCB1, ZDHHC20,
SLC47A1, RPS6KB1, CDRT4, CD320, CDCA7L, CCNE2, CCDC174, SLC22A15, ZNF32, KCNAB1, DIP2C, SNRNP200, TIGD4, CCDC154, NET1, CMPK1, FAM234B, IL17F, CD6, C1orf35, TIMMDC1, AKT1S1, TTC24, DBF4B, EMP1,
CXADR, NFIA, HAUS3, EIF4E2, FAM107A, TICAM1, SVOPL, SKA1, C1orf122, NUDT21, ZNF511, DHRS13, OPTC, USP39, CARNMT1, ZNF487, RRS1, HLA-F, NAE1, IGSF22, CREBRF, NT5M, SEPTIN1, AGR2, TPP2,
FASTKD4, UBE3A, LINC02693, DNAI1, MYDGF, SLC33A2, IRF9, LTA4H, CNGA4, CDK2AP1, AGXT, BCL2L1, MLX, UPF3B, TTC39A, DDHD1, BSND, SYCE1L, SSC4D, SIAE, AGAP3, WDR74, C1QTNF1, SNRPN, LEF1,
KCNT2, LEP, CLDN3, MALT1, HPRT1, H2BC17, CCDC137, OAS1, TMX2, IGFLR1, NUP50, INSIG2, PRDM10, KCNH7, ACAT1, PHLDB3, WDPCP, ESRP2, RMI1, CHERP, MAP2K5, EIF1AD, GATA6, FNIP1, CLN6,
YARS2, JUN, ANKRD46, IGF1R, NMNAT3, ZNF296, APOBEC3A, HMGN1, TMEM9, MNMIP1, CREBZF, LMNB1, FSIP2, EPPIN, GPI, ZDHHC3, MEN1, RPSA, BRF1, BCAS1, CCR7, MAPK13, APOF, ORMDL2, SAMTOR,
GPATCH3, RHOBTB2, ZNF471, UBE2V1, RAPGEF2, TMEM59L, HILPDA, RAPGEF5, ZFYVE26, UHRF1, BLOC1S4, RBPJ, S100Z, WFDC1, LILRA5, ADRA2A, GPR171, PTK2B, ZNF385C, TZMP1, KLHDC4, RAB1B, HIF3A, PRSS57, RPS20,
CABYR, GAP43, CDC42EP2, TNFSF4, ZBTB40, MTFR1L, NME2, GRM4, AMER1, SCIN, MORF4L2, NABP2, URM1, ZKSCAN8, S100PBP, PHAX, HUNK, MVB12A, CDH15, F9, RBFOX3, NSUN3, MANF, DOCK8, AKNAD1,
ATP6V0D1, PROK2, RPL9, P4HA1, C13orf46, RPL12, HSPBAP1, FHIP2A, STAM, LCA5L, RRM2, BCL2L15, FGD6, MEPCE, MCFD2, UTP25, LGALS3BP, CYB5D2, CD2AP, CSMD1, WWP2, SPATA3, PPFIA1, PGGT1B, TRIM6,
USB1, MAST2, ACADL, XPNPEP3, ZBP1, MBLAC1, RBM10, PPM1A, GOLGA6L2, CHST13, KIRREL2, FAM3D, TSR1, GABRD, WNT1, CDYL2, RDH14, ZNF20, ACAT2, DNAJC14, LGR4, IGFBP7, PPP1R1A, CDC50A, ANAPC4,
EFCAB13, KLF3, GIPC1, TBX18, TARDBP, MBNL1, ARRDC3, HES7, FBL, BLOC1S6, HSPA13, FBLN7, SOX5, ATF7IP2, MX2, SERPINA11, STYXL1, ENTPD8, ITGA7, GLUD1, SLC35A2, RILP, PBX1, CDC25C, BBX,
EXOC3L1, TGOLN2, ZNF232, NCOA3, SEMA6A, PDZD11, SLC25A27, MIOX, TSPAN9, NTRK1, LRP6, ALG13, ZNF625-ZNF20, RBM17, PRSS16, ZNF322, NAMPT, CENPBD1P, ETV1, SLC44A1, FYN, ATL1, BFAR, ZNF781, PRND

Transcription factor: HNF4A (hepatocyte nuclear factor 4 alpha)
